# exudative macular degeneration

Organism: Homo sapiens
Source: DisGeNET, all sources
Class: Disease or Syndrome

Score 0.3 or more (1):
- FGD6 (FYVE, RhoGEF and PH domain containing 6)

Score 0.1 to 0.3 (45):
- ABCA1 (ATP binding cassette subfamily A member 1)
- APOE (apolipoprotein E)
- CFB (complement factor B)
- C2 (complement C2)
- C3 (complement C3)
- C9 (complement C9)
- CETP (cholesteryl ester transfer protein)
- CNN2 (calponin 2)
- COL4A3 (collagen type IV alpha 3 chain)
- COL8A1 (collagen type VIII alpha 1 chain)
- CYP21A2 (cytochrome P450 family 21 subfamily A member 2)
- FUT6 (fucosyltransferase 6)
- CFH (complement factor H)
- CFI (complement factor I)
- LIPC (lipase C, hepatic type)
- PBX2 (PBX homeobox 2)
- HTRA1 (HtrA serine peptidase 1)
- RAD51B (RAD51 paralog B)
- RDH5 (retinol dehydrogenase 5)
- SKIC2 (SKI2 subunit of superkiller complex)
- SRPK2 (SRSF protein kinase 2)
- TNR (tenascin R)
- SYN3 (synapsin III)
- ALDH1A2 (aldehyde dehydrogenase 1 family member A2)
- WHR1 (winged helix repair factor 1)
- LHFPL6 (LHFPL tetraspan subfamily member 6)
- EXOC5 (exocyst complex component 5)
- SLC16A8 (solute carrier family 16 member 8)
- TMEM97 (transmembrane protein 97)
- PILRA (paired immunoglobin like type 2 receptor alpha)
- NPLOC4 (NPL4 homolog, ubiquitin recognition factor)
- ARHGAP21 (Rho GTPase activating protein 21)
- MARK4 (microtubule affinity regulating kinase 4)
- TRPM3 (transient receptor potential cation channel subfamily M member 3)
- ACAD10 (acyl-CoA dehydrogenase family member 10)
- SLC44A4 (solute carrier family 44 member 4)
- CFHR5 (complement factor H related 5)
- EXOC3L2 (exocyst complex component 3 like 2)
- B3GLCT (beta 3-glucosyltransferase)
- LINC03040 (long independently transcribed non-coding RNA 3040)
- KCNT2 (potassium sodium-activated channel subfamily T member 2)
- ARMS2 (age-related maculopathy susceptibility 2)
- MFF-DT (MFF divergent transcript)
- ADAMTS9-AS2 (ADAMTS9 antisense RNA 2)
- C2-AS1 (C2 antisense RNA 1)

Score below 0.1, mostly text-mined (3):
- VEGFA (vascular endothelial growth factor A)
- AMD1 (adenosylmethionine decarboxylase 1)
- AMD1P2 (adenosylmethionine decarboxylase 1 pseudogene 2)

UMLS: C2237660
